microRNA set: negative regulation of fibroblast apoptotic process (GO:2000270)
Species: Rattus norvegicus
Database: miEAA, GO Annotations indirect mature

microRNAs (6):
- rno-miR-138-5p
- rno-miR-140-5p
- rno-miR-200a-3p
- rno-miR-34a-5p
- rno-miR-93-5p
- rno-miR-9a-5p
